Organism: Schizosaccharomyces pombe
Source: Gene Ontology annotations
Aspect: molecular function
Evidence codes: IBA biological aspect of ancestor; IDA direct assay

Genes annotated directly (3):
- bdp1 (transcription factor TFIIIB complex subunit Bdp1): enables, IBA
- brf1 (transcription factor TFIIIB subunit Brf1): enables, IDA PMID:12682361; IBA
- tbp1 (TATA-binding protein): enables, IDA PMID:12682361

GO term: RNA polymerase III type 3 promoter sequence-specific DNA binding
Binding to a sequence of DNA that is a part of a type 3 promoter that controls transcription by RNA polymerase III (Pol III). A type 3 Pol III promoter is composed of elements upstream of the transcription start site, including a TATA box. The human U6 snRNA gene has a type 3 promoter. Type 3 Pol III promoters have not been observed in S. cerevisiae.
Identifier: GO:0001006
Parent terms: is a RNA polymerase III cis-regulatory region sequence-specific DNA binding
